Organism: Homo sapiens
Source: miEAA, miRPathDB GO Biological process mature

microRNAs (1):
- hsa-miR-148a-3p

microRNA set: protein insertion into mitochondrial outer membrane
